# Epithelial cells, Liver

Organism: Homo sapiens
Source: singleCellBase
Tissue: Liver

Markers, PMID 31155493 (1):
- EPCAM (epithelial cell adhesion molecule)

Markers, PMID 33357445 (2):
- KRT19 (keratin 19)
- EPCAM (epithelial cell adhesion molecule)

Markers, PMID 32479746 (1):
KRT7

Subtypes: Normal epithelial cells
Papers: Modeling Steatohepatitis in Humans with Pluripotent Stem Cell-Derived Organoids | Single-cell landscape of the ecosystem in early-relapse hepatocellular carcinoma | Host-Viral Infection Maps Reveal Signatures of Severe COVID-19 Patients
